# carbohydrate kinase activity

Organism: Homo sapiens
Source: Harmonizome dataset GO Molecular Function Annotations 2025
Set type: molecular function
Association: gene-molecular function associations from curated gene annotations
Measurement: association by literature curation

Catalysis of the transfer of a phosphate group, usually from ATP, to a carbohydrate substrate molecule. (Gene Ontology, GO_0019200)

Genes (12):
FGGY HOOK2 GALK2 GALK1 NAGK POMK XYLB HOOK3 RBKS TAC4 KHK GNE

Link: http://amigo.geneontology.org/amigo/term/GO:0019200
